Myeloid cell, Peripheral blood
Homo sapiens, CellMarker 2.0

Cell Ontology: CL:0000763
Papers: A method for identification and analysis of non-overlapping myeloid immunophenotypes in humans. PloS one 2015 (PMID 25799053) | DNA Methylation Dynamics of Human Hematopoietic Stem Cell Differentiation. Cell stem cell 2016 (PMID 27867036) | Characterization and generation of human definitive multipotent hematopoietic stem/progenitor cells. Cell discovery 2020 (PMID 33298886) | Epigenetic Landscapes of Single-Cell Chromatin Accessibility and Transcriptomic Immune Profiles of T Cells in COVID-19 Patients. Frontiers in immunology 2021 (PMID 33717140) | Scalable, multimodal profiling of chromatin accessibility, gene expression and protein levels in single cells. Nature biotechnology 2021 (PMID 34083792) | A regulatory T cell signature distinguishes the immune landscape of COVID-19 patients from those with other respiratory infections. Science advances 2021 (PMID 34757794)
Tissue: Peripheral blood
Condition: normal

Marker genes (17):
- ITGAX (integrin subunit alpha X): experiment (PMID 25799053)
- GATA1 (GATA binding protein 1): experiment (PMID 33298886)
- CEACAM8 (CEA cell adhesion molecule 8): reported as CD66b; experiment (PMID 25799053)
- HLA-DR: experiment (PMID 25799053)
- CD1C (CD1c molecule): experiment (PMID 33717140)
- FUT4 (fucosyltransferase 4): reported as CD15; experiment (PMID 25799053, 27867036)
- CD2 (CD2 molecule): experiment (PMID 34083792)
- ITGAM (integrin subunit alpha M): experiment (PMID 25799053)
- NFE2 (nuclear factor, erythroid 2): experiment (PMID 33298886)
- PTPRC (protein tyrosine phosphatase receptor type C): reported as CD45; experiment (PMID 25799053)
- IL3RA (interleukin 3 receptor subunit alpha): reported as CD123; experiment (PMID 25799053)
- CD14 (CD14 molecule): experiment (PMID 27867036, 33717140, 34757794)
- FCGR3A (Fc gamma receptor IIIa): reported as CD16; experiment (PMID 25799053, 33717140)
- CD33 (CD33 molecule): experiment (PMID 25799053)
- C5AR1 (complement C5a receptor 1): reported as CD88; experiment (PMID 34757794)
- CLEC12A (C-type lectin domain family 12 member A): reported as CD371; experiment (PMID 34083792)
- CASK (calcium/calmodulin dependent serine protein kinase): reported as LIN2; experiment (PMID 25799053)
